Gene list: LINC00184
Species: Homo sapiens
Database: Enrichr library lncHUB lncRNA Co-Expression
Set type: genes whose expression correlates most with the named gene across public RNA-seq samples
Resource: https://amp.pharm.mssm.edu/lnchub/

Genes (100):
AICDA AIM2 ANXA8 ANXA8L1 ARHGAP25 ARPC2 ARPC5L BATF BICD2 BNC1 BUB1B-PAK6 C1orf74 CALHM1 CCL22 CCR10 CCR4 CD274 CD80 CEACAM19 CENPP CEP55 CFAP251 CLCA2 CLECL1 CORO1A
CXCR5 DNAJC5B DSC3 DSG3 DUSP7 DYNLT2B EBI3 EED EHD1 EHD3 FABP5 FAT2 FSCN1 FUT7 FZD6 GJB3 GPR157 GPR87 GSDMC GTSF1L HES2 HOXA1 HPRT1 HTR3A IFNE
IL20RB IL21R IL2RA IL40 IPPK IRF6 ISG20 KRT6A LTA MBD2 MEAK7 MS4A1 NT5DC4 OTULIN P2RX5 PAK6 PAX5 PCED1B PLA2G2D PLEKHG5 POU2AF1 PPP1R13L RAET1G RUMY1 RUMY2
RUMY3 RUMY4 S100A11 SACK1A SAMD9 SERPINB5 SHCBP1 SLC25A19 SMCO2 SP140 SPMIP7 TENT4A TM4SF19-DYNLT2B TNFRSF13B TNFRSF25 TNS4 TOX2 TP63 TRIM29 TUBA4A ULBP2 VCPKMT WDR53 ZBTB32 ZC3H12D
